GO0060134 prepulse inhibition
Mus musculus, miEAA, miRWalk GO mature

microRNAs (24):
mmu-let-7d-5p, mmu-miR-124-3p, mmu-miR-136-5p, mmu-miR-149-5p, mmu-miR-15a-5p, mmu-miR-17-5p, mmu-miR-181a-5p, mmu-miR-18a-5p, mmu-miR-19b-3p, mmu-miR-205-5p, mmu-miR-20a-5p, mmu-miR-214-3p, mmu-miR-216a-5p, mmu-miR-217-5p, mmu-miR-21a-5p, mmu-miR-24-3p, mmu-miR-26a-5p, mmu-miR-301b-3p, mmu-miR-324-3p, mmu-miR-34b-5p, mmu-miR-451a, mmu-miR-486a-5p, mmu-miR-541-5p, mmu-miR-758-3p
